Organism: Homo sapiens
Source: miEAA, GO Annotations indirect mature

microRNAs (92):
- hsa-miR-455-3p
- hsa-miR-3127-3p
- hsa-miR-765
- hsa-miR-6499-3p
- hsa-miR-5699-3p
- hsa-miR-4722-5p
- hsa-miR-6832-3p
- hsa-miR-6867-3p
- hsa-miR-939-3p
- hsa-miR-4538
- hsa-miR-7106-5p
- hsa-miR-4667-5p
- hsa-miR-6864-3p
- hsa-miR-7847-3p
- hsa-miR-6840-3p
- hsa-miR-6825-5p
- hsa-miR-6785-5p
- hsa-miR-3926
- hsa-miR-1271-3p
- hsa-miR-6732-3p
- hsa-miR-1343-5p
- hsa-miR-6086
- hsa-miR-8055
- hsa-miR-3689d
- hsa-miR-324-5p
- hsa-miR-6720-5p
- hsa-miR-5093
- hsa-miR-214-5p
- hsa-miR-6512-3p
- hsa-miR-1227-3p
- hsa-miR-7-5p
- hsa-miR-3145-5p
- hsa-miR-6811-3p
- hsa-miR-106b-3p
- hsa-miR-766-5p
- hsa-miR-6849-3p
- hsa-miR-6514-3p
- hsa-miR-483-5p
- hsa-miR-4713-5p
- hsa-miR-3672
- hsa-miR-1202
- hsa-miR-6783-3p
- hsa-miR-6742-3p
- hsa-miR-5186
- hsa-miR-766-3p
- hsa-miR-16-2-3p
- hsa-miR-149-5p
- hsa-miR-6883-5p
- hsa-miR-6134
- hsa-miR-4421
- hsa-miR-550b-2-5p
- hsa-miR-3175
- hsa-miR-6783-5p
- hsa-miR-377-5p
- hsa-miR-4728-5p
- hsa-miR-548s
- hsa-miR-6852-5p
- hsa-miR-8089
- hsa-miR-6763-5p
- hsa-miR-939-5p
- hsa-miR-550a-5p
- hsa-miR-4755-3p
- hsa-miR-149-3p
- hsa-miR-6851-5p
- hsa-miR-4537
- hsa-miR-3150a-3p
- hsa-miR-652-3p
- hsa-miR-6516-5p
- hsa-miR-7854-3p
- hsa-miR-129-5p
- hsa-miR-4700-5p
- hsa-miR-193b-3p
- hsa-miR-92a-3p
- hsa-miR-629-3p
- hsa-miR-4453
- hsa-miR-6756-3p
- hsa-miR-615-3p
- hsa-miR-4768-3p
- hsa-miR-665
- hsa-miR-580-5p
- hsa-miR-4267
- hsa-miR-6736-3p
- hsa-miR-3972
- hsa-miR-195-3p
- hsa-miR-5006-5p
- hsa-miR-7977
- hsa-miR-323b-3p
- hsa-miR-1343-3p
- hsa-miR-550a-3-5p
- hsa-miR-508-5p
- hsa-miR-6880-5p
- hsa-miR-3190-5p

microRNA set: cystathionine beta-synthase activity (GO:0004122)
